Li-Fraumeni syndrome
Homo sapiens, Enrichr library Jensen DISEASES

Set type: genes associated with a disease
Resource: http://diseases.jensenlab.org/

Genes (12):
AHSA1, BRCA1, BRCA2, C12orf60, CDKN2A, FAM234B, LRRN4, MDM2, MIR1200, PRDM7, TP53, XRCC2
